Set: mantle zone of PalSe
Species: Mus musculus
Database: Enrichr library Allen Brain Atlas
Set type: genes expressed above or below the brain average in a brain structure
Resource: http://www.brain-map.org/

Up-regulated or higher (301):
Aadacl4 Abca9 Abcc6 Abhd15 Adcy5 ADH1C Adora2a Agrp Ak7 Alcam Ano1 Ano2 Hap1 Apold1 Aqp1 Arhgap10 Arhgap25 Ascl1 Aspm Atp2b4 Bcl11b Bhlhb9 C11ORF91 C11ORF96 C12ORF66
C19ORF57 C1ORF189 C1ORF192 C1qtnf3 C20ORF96 C2ORF40 C2ORF44 C2ORF61 Cacna2d2 Cacng5 Cpb1 Carf Cartpt Ccdc157 Ccdc180 Ccl5 Ccna2 Ccnd2 Cd300e Cdc20 Cdh26 Cdh8 Cdhr4 Cdkl3 Cemip2
Cfap65 Chmp1b Chn2 Chst10 Chst3 Cldn2 Clec5a Clic4 Cltrn Cntln Col23a1 Col6a1 Col8a1 Col9a3 Cotl1 Cox18 Cpne5 Cpne8 Crhr2 Csn2 Csrnp3 Cxcl14 Cxcl5 Dek Dgat2
Dgkb Dgkg Dio1 Dlx6 Dnaaf4 Dnali1 Dock10 Drc11 Drd1 Drd2 Dtl Dynlrb2 Ecel1 Edn1 Elfn1 Enkur Ephx2 Esyt3 Ezr F13a1 F5 Fgd5 Fhad1 Folr1 Frmpd2
Fubp1 Fzd4 Gabrg1 Gabrg3 Gad1 Gad2 Galnt13 Gbx1 Gdpd2 Gfra1 Glp1r Glt6d1 Gnai2 Gnal Gnrh1 Got1l1 Gpc3 Gpr6 Gpr83 Gpr88 Gprc5a Gprin3 Grk5 Ngb Guf1
Gzma Hacl1 Hc Hnrnph3 Htr1a Hydin Id4 Idh2 Insrr Iqcg Isl1 Itm2c Ivns1abp Izumo1 Jak1 Kcnab1 Kcnip2 Kcnj2 KIAA1211L Kif18b Kiss1r Kl Klhl21 Krt7 Lama3
Leo1 Lgsn Lmnb1 Lpar5 Lrrc36 Lrrk2 Lypd1 Lzts1 Magel2 Man1a Map3k1 Map3k15 Mapk15 Matn2 Mest Mfrp MGC50722 Mki67 Mrps11 Msrb3 Musk Myo10 Myo5b Mzf1 Naaa
Nab1 Ngfr Npas2 Nrp2 Ntrk1 Nts Nxph2 Odad1 Odad2 Odf1 Or51i2 P3h3 Palmd Pbxip1 Pcdh8 Pde10a Pde9a Pdyn Peg10 Pex7 Pgls Pilra Pla2g4f Plb1 Plce1
Plekha7 Pltp Pnoc Pnrc2 Postn Prc1 Prkcd Prlr Psma8 Ptchd3 Ptpdc1 Ralyl Rarb Rarres2 Rasd2 Rdh5 Rerg Rgs2 Rgs20 Rgs9 Ric8b Ripor2 Rnase4 RNASET2 Rrm2
Rspo1 Rxfp3 S1pr1 Saxo4 Scgb3a2 Scn3a Scn5a Serpina9 Serpine2 Slc10a2 Slc10a4 Slc12a1 Slc22a2 Slc24a5 Slc32a1 Slc35f1 Slc35f4 Smurf2 Sostdc1 Sowaha Sox2 Sox4 Sp8 Spag11b Spata18
Spock3 Ssbp4 Ssh1 Sspn Steap1 Stk26 Strn Sulf2 Syt14 Syt4 Syt6 Tacr1 Polk Thbs4 Tial1 Tiam2 Tifa Tm4sf1 Tm4sf20 Tmc7 TMEM110-MUSTN1 Tmem131l Tnfsf15 Tpd52l1 Tpo
Tprkb Trhde Trpc4 Tspan15 Ttc12 Ttc21a Ttll8 Ttr Tut4 Ubxn10 Ugt2b5 Ulk4 Unc79 Wfdc9 Whrn Wnt16 Xpo1 Xpr1 Zbtb20 Zcchc12 Zdbf2 Zdhhc7 Zfp521 Zic1 Zic2
Zkscan14

Down-regulated or lower (300):
Katnip, Dcps, Ttc33, Stap1, Fstl3, Zfp639, Rpgrip1l, Apaf1, Stoml2, Adgrl2, Mef2b, Mbtd1, Rps6ka6, Gatad2a, Slc25a22, Cryba1, Csrnp1, Commd8, Gal3st4, Msl1, Ggct, C1ORF131, Pef1, Hmbox1, Tnfrsf12a,
Traf3ip3, Tfb1m, Hmox2, Rara, Ikbkb, Mrps25, Mrps18c, Lman2, Gle1, Sec31a, Zfyve19, Mtf1, Rbks, Cds2, Carmil2, Ciao1, Gas2, Erbb2, Tasp1, Kcnc4, Tmprss4, Aen, Ttbk1, Mindy1, Uba3,
Ubxn8, Herc2, Nkrf, Ndufb3, Plk1, Klc4, Tlx3, Fbxo2, Fitm2, Mgarp, Coil, Gng3, Edf1, Cdkn2d, Tmem143, Ube3b, Myb, Cbx8, Glis2, Slc9a8, Olfml2b, Poglut1, Galk2, Poc5, KIAA0586,
Ccdc8, Pctp, Lig1, Prpf8, Arsa, Zfp24, Cmtm3, Adcy3, Inpp5e, Fibin, Chchd6, Irx1, Irf9, Hdhd2, Ndufa8, Cdyl2, Rxrb, Ubr4, Plscr3, Kcnn1, Gnat1, Rnf170, ZNF358, Sclt1, Bend6,
Zkscan6, Scel, Napg, KIAA0430, Snph, Ap4b1, Ccr7, Lrrn4cl, Tbxas1, Stap2, Sec23a, Dnajc25, Lypla2, Slc35h1, Ankrd33, Abca5, Ypel5, Slc6a8, Smcr8, Coq10a, Ppp2r3c, Cct8, Rnd1, Noazfp, Slc39a9,
Mrps18b, Rap1gap2, Arhgdig, Stat1, Crlf2, Dhx34, Nhlrc1, M6pr, Rgl2, Tgfb3, Pklr, Zyx, Mfsd6, Aplnr, Traf7, Bcl7b, Pdgfa, Galnt11, Ghsr, Crybb1, Slc9a4, Rigi, Mgat5, C1ORF216, Tagln2,
Sirt5, Zfp354c, Srpra, Irgq, Rfx7, Zzef1, Zc3hc1, Kbtbd3, Fbf1, Adamtsl4, Idnk, Csnk1g2, Tas1r2, Nop53, Mgst3, Siglece, Tmem134, Mreg, Abhd16a, Kif26b, Allc, Kif3c, Wnt9a, Zfp202, Fzd9,
Numa1, Pelo, Bfar, Ttc4, Ccdc127, Vps18, C1ORF159, C8ORF33, Gps2, Arl6ip4, Ccdc102a, Asb13, Agtr1a, Yeats2, Slc38a7, Cavin2, Grb7, Sec24b, Usp8, Ddi2, Pycr3, Tas2r139, Hlcs, Pcdhb16, Tmem184c,
Klc2, Idi1, Zcchc2, Rbm38, Obscn, Ccdc22, Pdrg1, Txndc15, Snf8, Atg2b, Stk35, Tada2b, Pcbd1, Cpn2, Zfp106, Lysmd2, Denr, Prmt7, Ciapin1, Abcf1, Chrna7, Cdc34, Mrps34, Adpgk, C3ORF38,
Hps3, Naa20, C9ORF16, Chchd5, Dock9, Wnt1, Rbfa, Uncx, Pdk3, Gls2, Ndufb2, Ercc3, Slbp, Mon1a, Lipt2, Rab4a, Prrg2, Thap2, Ddx56, Zbtb24, Mmaa, Rbbp5, Snap91, Pole3, Septin5,
Hax1, Cisd2, Pparg, Ankrd9, Srp54a, Daxx, Rgs19, Pno1, Mrpl39, Pgbd1, Romo1, Slc38a12, Dexi, Pxn, Fgf13, Usp32, Pomp, S1pr2, Abhd11, Sall2, Fat1, Acox3, Tpp1, Txnl4b, Ankib1,
Cdk2ap1, Nfkbie, Mul1, Optn, Fam199x, KIAA0196, Samd15, Spire2, Mylpf, Anks6, Mrpl11, Gnpda1, Aire, Fsd1l, Tmem60, Arhgef12, Gpr75, Akt1s1, Zfp622, Uap1, Scrg1, Mrps35, Rtn2, Paqr7, Sord
